Organism: Rattus norvegicus
Source: Rat Genome Database disease ontology annotations
Evidence codes: ISO sequence orthology

Genes annotated directly (1):
- Ap3d1 (adaptor related protein complex 3 subunit delta 1): ISO from OMIM; ISO from ClinVar PMID:17576681

Disease: Hermansky-Pudlak syndrome 10
A Hermansky-Pudlak syndrome characterized by infantile onset of immunodeficiency, oculocutaneous albinism, and severe neurologic impairment, including severely delayed global development and intractable seizures that has material basis in homozygous mutation in the AP3D1 gene on chromosome 19p13.
Identifier: DOID:0061300
Synonyms: AP3D1-RELATED CONDITION; HPS10
Parent terms: is a Hermansky-Pudlak syndrome
